DOV13
Homo sapiens, Harmonizome dataset Sanger Dependency Map Cancer Cell Line Proteomics

cell line derived from Ovarian Carcinoma Unknown (Cell Model Passports, SIDM00969)

Link: https://cellmodelpassports.sanger.ac.uk/passports/SIDM00969
Set type: cell line
Association: gene-cell line associations by differential expression of genes across cell lines
Measurement: protein expression by mass spectrometry

Higher abundance (98):
- ACTBL2 (actin beta like 2)
- ACTN1 (actinin alpha 1)
- ACTN4 (actinin alpha 4)
- AFAP1 (actin filament associated protein 1)
- ALCAM (activated leukocyte cell adhesion molecule)
- ANKRD30B (ankyrin repeat domain 30B)
- ANXA3 (annexin A3)
- ARHGAP4 (Rho GTPase activating protein 4)
- ARNT (aryl hydrocarbon receptor nuclear translocator)
- CDC20 (cell division cycle 20)
- CDC42EP2 (CDC42 effector protein 2)
- CDH5 (cadherin 5)
- CDK17 (cyclin dependent kinase 17)
- CENPH (centromere protein H)
- CEP170 (centrosomal protein 170)
- CLCN3 (Cl-/H+ antiporter 3)
- CNOT10 (CCR4-NOT transcription complex subunit 10)
- CORO1C (coronin 1C)
- CUL1 (cullin 1)
- DDB2 (damage specific DNA binding protein 2)
- DPP9 (dipeptidyl peptidase 9)
- DPYSL3 (dihydropyrimidinase like 3)
- DYSF (dysferlin)
- EFHD2 (EF-hand domain family member D2)
- EHD4 (EH domain containing 4)
- EPS8L2 (EPS8 signaling adaptor L2)
- ESRP1 (epithelial splicing regulatory protein 1)
- FAM120A (family with sequence similarity 120 member A)
- FHL2 (four and a half LIM domains 2)
- FLII (FLII actin remodeling protein)
- GALNT1 (polypeptide N-acetylgalactosaminyltransferase 1)
- GLS (glutaminase)
- GNB1L (G protein subunit beta 1 like)
- GPR82 (G protein-coupled receptor 82)
- GTF3C4 (general transcription factor IIIC subunit 4)
- GTSE1 (G2 and S-phase expressed 1)
- HECTD1 (HECT domain E3 ubiquitin protein ligase 1)
- HMOX1 (heme oxygenase 1)
- IFRD2 (interferon related developmental regulator 2)
- ILK (integrin linked kinase)
- IRF2BP1 (interferon regulatory factor 2 binding protein 1)
- ITSN1 (intersectin 1)
- JCAD (junctional cadherin 5 associated)
- LIMS1 (LIM zinc finger domain containing 1)
- LOC105373020 (uncharacterized LOC105373020)
- LOC105375484 (uncharacterized LOC105375484)
- LPP (LIM domain containing preferred translocation partner in lipoma)
- LRRC7 (leucine rich repeat containing 7)
- MACF1 (microtubule actin crosslinking factor 1)
- MAP7D1 (MAP7 domain containing 1)
- MED1 (mediator complex subunit 1)
- MED25 (mediator complex subunit 25)
- MED28 (mediator complex subunit 28)
- METTL5 (methyltransferase 5, N6-adenosine)
- MON2 (MON2 regulator of endosome-to-Golgi trafficking)
- MORF4L1 (mortality factor 4 like 1)
- MRPS10 (mitochondrial ribosomal protein S10)
- PARD3 (par-3 family cell polarity regulator)
- PARVA (parvin alpha)
- PAWR (pro-apoptotic WT1 regulator)
- PDE12 (phosphodiesterase 12)
- PDLIM2 (PDZ and LIM domain 2)
- PHAX (phosphorylated adaptor for RNA export)
- PHLDB2 (pleckstrin homology like domain family B member 2)
- PLCB4 (phospholipase C beta 4)
- PODXL (podocalyxin like)
- PRKAG1 (protein kinase AMP-activated non-catalytic subunit gamma 1)
- PROSER2 (proline and serine rich 2)
- PSMD2 (proteasome 26S subunit ubiquitin receptor, non-ATPase 2)
- RARS2 (arginyl-tRNA synthetase 2, mitochondrial)
- RBMS2 (RNA binding motif single stranded interacting protein 2)
- RIC8A (RIC8 guanine nucleotide exchange factor A)
- RPL26 (ribosomal protein L26)
- RRP7A (ribosomal RNA processing 7 homolog A)
- RWDD1 (RWD domain containing 1)
- SERPINA10 (serpin family A member 10)
- SIX1 (SIX homeobox 1)
- SMURF1 (SMAD specific E3 ubiquitin protein ligase 1)
- SORBS3 (sorbin and SH3 domain containing 3)
- SSNA1 (SS nuclear autoantigen 1)
- SYDE1 (synapse defective Rho GTPase activating protein 1)
- TAGLN (transgelin)
- TAOK2 (TAO kinase 2)
- TAX1BP3 (Tax1 binding protein 3)
- TDP2 (tyrosyl-DNA phosphodiesterase 2)
- TGFB1I1 (transforming growth factor beta 1 induced transcript 1)
- TJP1 (tight junction protein 1)
- TJP2 (tight junction protein 2)
- TMOD3 (tropomodulin 3)
- TNFRSF10B (TNF receptor superfamily member 10b)
- TRAPPC6B (trafficking protein particle complex subunit 6B)
- TSEN15 (tRNA splicing endonuclease subunit 15)
- TUBG1 (tubulin gamma 1)
- UBE2D3 (ubiquitin conjugating enzyme E2 D3)
- WDR27 (WD repeat domain 27)
- WDR6 (WD repeat domain 6)
- ZNF185 (zinc finger protein 185 with LIM domain)
- ZNF644 (zinc finger protein 644)

Lower abundance (97):
AAR2 ABHD16A ACO2 ACSF3 ACTL6A ALDH1L1 ANK3 ANKRD28 ANKRD54 ARRDC1 ATAD3A ATAD3B ATF7IP B4GALT5 BCKDK BMP2K BPIFB1 BUB1B CAMK1 CEP57 COA3 D2HGDH DCLK1 DENND2A DNAJC11
FAM20B FDFT1 FOXRED1 FSAF1 GDAP2 GFER GHITM GMPR2 H1-1 HADH HMG20B HNRNPUL1 KIF18A KIF1A KIF21A LYPLA2 LYRM7 MAN1B1 MAP3K7 MAP7D2 MBLAC2 MEA1 MFN2 MKKS NCDN
NDUFAF4 NDUFB8 NFATC1 NISCH NOL12 NR2C2AP NR4A2 OCRL PIM1 PLA2G15 PPP1R8 PTRH1 PVOP2 QPRT RAB13 RABEPK RANBP10 RBFA RNF5 SCFD2 SFXN4 SIKE1 SMARCD1 SMG9 SPRYD4
STARD7 SURF4 TACSTD2 TAF10 TAF6 TCF20 THSD7A TNC TOMM20 TOMM40 TOMM5 TRDN TRIM29 TRMT61B TRRAP TTC5 UBAC2 UQCC2 VMA22 VPS26B XPO6 XRCC1
